GO term: 2-oxoglutarate metabolic process
Species: Saccharomyces cerevisiae S288C
Database: Gene Ontology annotations
Description: The chemical reactions and pathways involving oxoglutarate, the dianion of 2-oxoglutaric acid. It is a key constituent of the TCA cycle and a key intermediate in amino-acid metabolism.
Identifier: GO:0006103
Synonyms: 2-ketoglutarate metabolic process; 2-ketoglutarate metabolism; 2-oxoglutarate metabolism; alpha-ketoglutarate metabolic process; alpha-ketoglutarate metabolism; alpha-oxoglutarate metabolic process
Parent terms: is a dicarboxylic acid metabolic process
Aspect: biological process
Evidence codes: IBA biological aspect of ancestor; IDA direct assay; IEA electronic annotation; IMP mutant phenotype; ISS sequence or structural similarity; TAS traceable author statement

Genes annotated directly (7):
- AAT1 (aspartate transaminase AAT1): involved in, ISS
- AAT2 (aspartate transaminase AAT2): involved in, ISS
- IRC15 (Irc15p): involved in, IBA
- KGD1 (alpha-ketoglutarate dehydrogenase KGD1): involved in, IDA PMID:25165143; TAS PMID:9175438
- KGD2 (dihydrolipoyl transsuccinylase): involved in, IMP PMID:2115121; IDA PMID:25165143
- KGD4 (alpha-ketoglutarate dehydrogenase subunit KGD4): involved in, IDA PMID:25165143; IMP PMID:25165143; IEA; IBA
- LPD1 (dihydrolipoyl dehydrogenase): involved in, IDA PMID:25165143; IMP PMID:3528755; IBA

Complexes and other annotated entities (1):
- Mitochondrial 2-oxoglutarate dehydrogenase complex: involved in, IDA PMID:25165143
